presumptive dorsal mesoderm
Danio rerio, ZFIN single-gene phenotypes, by affected structure or process

Portion of presumptive mesoderm fated to become dorsal mesoderm. Determined by fate mapping.

Identifier: ZFA:0000265
Parent terms: is a presumptive mesoderm
Aspect: zebrafish anatomy

Genes whose perturbation gives this phenotype (2):
- dns: (morphology) dns<te350/te350> ZDB-PUB-970210-12
- tdgf1 (teratocarcinoma-derived growth factor 1): (morphology) tdgf1<tz257/tz257> ZDB-PUB-970210-12
